# T cell receptor beta (TRB) orphons

Organism: Homo sapiens
Source: HGNC gene groups

These are TRB genes that are found outside of the 7q34 TRB locus and therefore cannot form part of a T cell receptor-encoding gene. References: PMID:24600447.

Members (9):
- TRBV23OR9-2 (T cell receptor beta variable 23/OR9-2 (pseudogene))
- TRBV29OR9-2 (T cell receptor beta variable 29/OR9-2 (non-functional))
- TRBV20OR9-2 (T cell receptor beta variable 20/OR9-2 (non-functional))
- TRBV24OR9-2 (T cell receptor beta variable 24/OR9-2 (pseudogene))
- TRBV26OR9-2 (T cell receptor beta variable 26/OR9-2 (pseudogene))
- TRBV22OR9-2 (T cell receptor beta variable 22/OR9-2 (pseudogene))
- TRBV25OR9-2 (T cell receptor beta variable 25/OR9-2 (pseudogene))
- TRBVAOR9-2 (T cell receptor beta variable A/OR9-2 (pseudogene))
- TRBV21OR9-2 (T cell receptor beta variable 21/OR9-2 (pseudogene))

Identifier: HGNC group 373
Parent terms: subgroup of T cell receptor beta (TRB)
